Organism: Homo sapiens
Source: Enrichr library GWAS Catalog 2025
Set type: genes mapped to variants associated with a trait
Resource: https://www.ebi.ac.uk/gwas

Genes (66):
- MYL3 (myosin light chain 3)
- TCF4 (transcription factor 4)
- RYR3 (ryanodine receptor 3)
- NR5A2 (nuclear receptor subfamily 5 group A member 2)
- STEAP1B (STEAP family member 1B)
- SEMA3D (semaphorin 3D)
- NR3C2 (nuclear receptor subfamily 3 group C member 2)
- FMO4 (flavin containing dimethylaniline monoxygenase 4)
- FUT1 (fucosyltransferase 1 (H blood group))
- TSHR (thyroid stimulating hormone receptor)
- SH2D6 (SH2 domain containing 6)
- BAHCC1 (BAH domain and coiled-coil containing 1)
- BRD1 (bromodomain containing 1)
- SHROOM3 (shroom family member 3)
- TRABD2B (TraB domain containing 2B)
- CUBN (cubilin)
- PRKAG2 (protein kinase AMP-activated non-catalytic subunit gamma 2)
- RSU1 (Ras suppressor protein 1)
- RAPGEF5 (Rap guanine nucleotide exchange factor 5)
- PRRC2C (proline rich coiled-coil 2C)
- AFG2B (AAA ATPase AFG2B)
- CWC27 (CWC27 spliceosome associated cyclophilin)
- MAT2A (methionine adenosyltransferase 2A)
- ZFP36L1 (ZFP36 like 1 zinc finger CCCH-type)
- NXPE2 (neurexophilin and PC-esterase domain family member 2)
- AHR (aryl hydrocarbon receptor)
- SBF2 (SET binding factor 2)
- CYP1A1 (cytochrome P450 family 1 subfamily A member 1)
- EFNA3 (ephrin A3)
- TRIQK (triple QxxK/R motif containing)
- ARL15 (ARF like GTPase 15)
- ACTN1 (actinin alpha 1)
- PID1 (phosphotyrosine interaction domain containing 1)
- EFNA1 (ephrin A1)
- LPA (lipoprotein(a))
- PRKCI (protein kinase C iota)
- ICA1L (islet cell autoantigen 1 like)
- CSMD1 (CUB and Sushi multiple domains 1)
- CPS1 (carbamoyl-phosphate synthase 1)
- FBXL20 (F-box and leucine rich repeat protein 20)
- COPRS (coordinator of PRMT5 and differentiation stimulator)
- MAPKBP1 (mitogen-activated protein kinase binding protein 1)
- WIPF3 (WAS/WASL interacting protein family member 3)
- ZSCAN20 (zinc finger and SCAN domain containing 20)
- NMU (neuromedin U)
- PHC2 (polyhomeotic homolog 2)
- GALNT18 (polypeptide N-acetylgalactosaminyltransferase 18)
- EXOC1 (exocyst complex component 1)
- FMN1 (formin 1)
- CCT2 (chaperonin containing TCP1 subunit 2)
- LRMDA (leucine rich melanocyte differentiation associated)
- AGR3 (anterior gradient 3, protein disulphide isomerase family member)
- FRG1 (FSHD region gene 1)
- AK5 (adenylate kinase 5)
- AQP7 (aquaporin 7)
- ADO (2-aminoethanethiol dioxygenase)
- USP3 (ubiquitin specific peptidase 3)
- SPHKAP (SPHK1 interactor, AKAP domain containing)
- GRM7 (glutamate metabotropic receptor 7)
- SNX17 (sorting nexin 17)
- FOXD2 (forkhead box D2)
- TRIB1 (tribbles pseudokinase 1)
- SERTM1 (serine rich and transmembrane domain containing 1)
- CYP1A2 (cytochrome P450 family 1 subfamily A member 2)
- OR5AU1 (olfactory receptor family 5 subfamily AU member 1)
- COL4A4 (collagen type IV alpha 4 chain)

Gene set: URINARY ALBUMIN EXCRETION
